SFTPA1 (Homo sapiens): relations recorded in curated interaction databases

SFTPA1 interacts with C1QA (HPRD) [PMID 11714829]; CTDSP2 (HPRD) [PMID 8663107]; DMBT1 (IntAct/BioGRID/HPRD) [PMID 10101009]; PRDX6 (BioGRID) [PMID 16330552]; SFTPA2 (HPRD) [PMID 11087951]; SFTPD (BioGRID) [PMID 10101009]; TLR2 (HPRD) [PMID 11724772].